# aspartate-semialdehyde dehydrogenase (NADP+) activity

Organism: Escherichia coli K-12
Source: Gene Ontology annotations
Aspect: molecular function
Evidence codes: EXP inferred from experiment; IBA biological aspect of ancestor; IDA direct assay; IEA electronic annotation

Catalysis of the reaction: L-aspartate 4-semialdehyde + NADP+ + phosphate = 4-phospho-L-aspartate + H+ + NADPH.

Genes annotated directly (2):
- usg (putative semialdehyde dehydrogenase Usg): enables, IBA
- asd (aspartate-semialdehyde dehydrogenase): enables, EXP PMID:11368768; IDA PMID:11368768; IDA PMID:14726201; EXP PMID:6102909; 2 more

Identifier: GO:0004073
Parent terms: is a oxidoreductase activity, acting on the aldehyde or oxo group of donors, NAD or NADP as acceptor
